GO term: 5-hydroxy-L-tryptophan decarboxylase activity
Species: Gallus gallus
Database: Gene Ontology annotations
Description: Catalysis of the reaction: 5-hydroxy-L-tryptophan + H+ = CO2 + serotonin.
Identifier: GO:0036467
Parent terms: is a aromatic-L-amino-acid decarboxylase activity
Aspect: molecular function
Evidence codes: IEA electronic annotation

Genes annotated directly (1):
- DDC (dopa decarboxylase): enables, IEA
